Organism: Homo sapiens
Source: CellMarker 2.0
Tissue: Peripheral blood
Condition: normal

Marker genes (1):
- CEBPA (CCAAT enhancer binding protein alpha): experiment (PMID 34083792)

Cell type: Myeloid progenitor cell, Peripheral blood
Cell Ontology: CL:0000839
Papers: Scalable, multimodal profiling of chromatin accessibility, gene expression and protein levels in single cells. Nature biotechnology 2021 (PMID 34083792)
